Organism: Mus musculus
Source: Enrichr library ESCAPE
Set type: gene sets from embryonic stem cell studies: binding targets, perturbation responses, interactions and screen hits
Resource: http://www.maayanlab.net/ESCAPE/

Up-regulated or higher (302):
0610005C13Rik, 1500015L24Rik, 1600029I14Rik, 1700003E24Rik, 1700008H02Rik, 1700011B04Rik, 1700016D18Rik, 1700018B24Rik, 1700030M09Rik, 1700031M16Rik, 1700048B10Rik, 1700111E14Rik, 1810053B23Rik, 2310065F04Rik, 4833413E03Rik, 4930402C01Rik, 4930405J17Rik, 4930422C21Rik, 4930447J18Rik, 4930519G04Rik, 4930551E15Rik, 4930556I23Rik, 4930556M19Rik, 4930578G10Rik, 4931406H21Rik,
4933414I15Rik, 4933421I07Rik, 5031410I06Rik, 5730419F03Rik, 6720468P15Rik, 8430408J09Rik, 9430096G21Rik, 9430099N05Rik, 9930038B18Rik, A430048G15Rik, A730098A19Rik, A930018O16Rik, Abcb5, Abcg5, Abhd2, ABPA, Acox2, Acss3, Adcyap1r1, Ajm1, Akain1, Alox15, Ankrd22, Apob, Apol10b,
Apol7b, Apol7e, Arl6ip6, Arpp21, Astn1, Atp1a2, Atp1a4, AW011738, AW822252, B3gnt3, Baiap3, BC006965, Boc, Btf3-ps5, Bud13, C330022C24Rik, C77614, C87679, Cacna2d2, Catsperb, Cbln2, Ccer1, Cd22, Cd8a, Cdhr18,
Cdk5r2, Celf3, Cfap141, Cfap410, Cfap46, Chit1, Chrdl1, Chrm1, Chrm3, Cilp, Cimip3, Cnpy1, Col5a2, Colgalt2, Cst11, Cyp2d13, Cyp4a30b, CYPT8, CYPT9, D15Ertd509e, D17Ertd165e, D18Ertd613e, D730003K21Rik, Dclk3, Defa4,
Dgkz, Dlg2, Dlx1as, Dnah17, Dnase1, Dtd1, Duoxa2, Dyrk4, Eci3, EG628561, EG633089, EG665871, EG667489, Ehbp1, Elmod1, Evx1, Eya2, Fabp7, Fam217b, Fam241a, Fancf, Fbxo11, Fgf16, Flg2, Foxo4,
Fstl3, Fstl5, Fut2, Gas2l2, Gm10244, Gm11545, GM257, Gm5475, Gm5590, Gm5606, Gm5619, Gm5627, Gm6480, Gm6521, Gm6985, Gm807, Gm839, GM8799, Gpr20, Grb14, Grid2ip, Grin2d, Gsg1, H1f5, H2-Ab1,
H2bc18, Hbb-bh1, Hk1os, Hmcn1, Hoxa2, Hoxc11, Hrnr, Htr5b, Ifitm6, Ifld5, Igkv1-131, Igsf9b, Ikzf1, Il31, Inpp4a, Irf2, Ism1, Kcnh1, Kif26a, Kirrel1, Kl, Krt75, Layn, Lexis1, Lmx1a,
LOC100038746, LOC270362, LOC545174, LOC56304, Lrrn3, Lsm14b, Ltb4r1, Luzp2, Ly6e, Med12, Mfrp, Mfsd12, Mir9-2hg, Mocs2, Mogat2, Mptx1, Ms4a14, mt-Co3, Mymk, Myo15a, Nebl, Neurog2, Nkx2-2, Nme-ps1, Nr1i3,
Hrg, Nsl1, Opcml, Or13d1, Or1e1, Or1e1f, Or4e5, Or5an6, Or5d38, Or6b1, Or7g18, Or8b35, Or8b37, Or8b40, Pard3, Pcdh8, Pcdha3, Pcdha6, Pcdhac1, Pip4k2b, Pla2g10os, Plagl1, Pld1, Plekhg1, Pou3f3,
Pramel4, Prg4, Rax, Prpf19, Prss47, Ptcra, Ptpn20, Ptprd, Ptprm, Ptprn, Ptprt, Rbm46, Reg1, Rfpl4b, Ric3, Rnf148, Rpe65, Rpsa, Rtf1, Scaf1, Scml4, Scnn1b, Sdk1, Semp2l2b, Sgsm2,
Shisal1, Sik2, Six2, Slc10a1, Slc22a28, Slc22a30, Slc35f1, Slc35f4, Slc41a2, Slc6a5, Slitrk4, Smbd1, Snord3a, Sorbs3, Speg, St8sia4, Stpg3, Svet1, Syngap1, Syt10, Syt14, Taf15, Tarm1, Tdpoz1, Tecta,
Tex12, Tmem132d, Tmem178b, Tpsg1, Trarg1, Trim30a, Trim55, Trp73, Trpc6, Tshb, Twnk, Ube4bos1, Unc93b1, Upp2, Usp17la, Utp14b, Vmn1r208, Vpreb1b, Vwde, Wfdc9, Xlr4c, Zc3h12a, Zfp207, Zfp422-ps, Zfp493,
Zfp68, Zg16

Down-regulated or lower (139):
Defb10 Slc30a10 4930483J18Rik 2310015A10Rik Tfec Vmn1r231 Gm16489 H2-M10.1 C630050I24Rik Scn5a 4933407I05Rik Rgs1 Ifih1 A130038J17Rik Or8d6 Itih5 Ciita Mt4 Ereg Zfp933 1700052I22Rik Fam184b Kcnma1 Khdc1a Clec12a
Zbtb20 Speer4b Or6d12 Otog Rap1gapos Snhg14 2310047D07Rik Pnlip Rnf217 Vnn1 Magea9 Taar7f Defb42 Ednra Glipr1 4930432E11Rik Gng4 1700057H21Rik Or9a2 Actg-ps1 Ptgs2 Elf4 Naip5 Muc19 Spata31d1e
Arhgap25 Adh1 Jrkl Fabp4 Ropn1 KRTAP16-6 Dnah9 Sox6 4931432E15Rik Dlx6 Or6b13 Igh-VX24 Foxc1 Slc23a4 Ssxb13 Iigp1 2810047J09Rik Cyp4x1 Wfdc1 Pip5k1c Tbc1d8b Slc5a7 Retnlg Stac Serpinb8
Guca2a E030044B06Rik Fbxo34 Tmem164 S100g Oog4 Fat3 Fap Cryba2 Rdh8 Dep1 Apoc2 Cav1 Gpr171 Emx2 Gast Clstn2 Cst9 Dusp18 Cym D8Ertd294e B3gnt5 4930429F24Rik Gm8149 Itgb8
Cd46 Irf9 Krt73 Krtap4-16 Fat4 Maf Cadps Zfp9 4930523C07Rik 9430021M05Rik Galnt13 Tnfsf15 Scg5 Ripor2 1700122O11Rik Tm9sf5 Prune2 Nostrin Adamts16 Tgfb2 Mgat4c Mcmdc2 BC016579 Prss23 4930546K05Rik
Trim15 Zfp607a BC051070 Nudt16l2 Nxf2 2200001K16Rik Spem1 Csf3r Zfp781a Pgk2 Prokr1 4930428D20Rik Gnao1 Trpc1

Set: WHSC2-19796622
Study: PMID:19796622
